Organism: Mus musculus
Source: miEAA, miRPathDB GO Biological process mature

microRNAs (3):
mmu-miR-1a-3p, mmu-miR-206-3p, mmu-miR-222-3p

microRNA set: signal transduction by p53 class mediator
